transport vesicle
Homo sapiens, miEAA, miRPathDB GO Cellular component mature

microRNAs (13):
- hsa-miR-1184
- hsa-miR-130b-3p
- hsa-miR-148a-3p
- hsa-miR-148b-3p
- hsa-miR-152-3p
- hsa-miR-451a
- hsa-miR-487a-3p
- hsa-miR-6758-5p
- hsa-miR-6759-5p
- hsa-miR-6796-5p
- hsa-miR-6822-5p
- hsa-miR-6825-5p
- hsa-miR-7854-3p
